Gene class: Stomach - Fibroblasts (cell type enriched in tissue)
Species: Homo sapiens
Database: Human Protein Atlas

Genes (502):
DZIP1, B4GALNT1, CCL21, SAMD14, GLP2R, PRDM6, RGS16, SERPINE2, LMX1A, GLI2, EPHB2, TGFBI, VASN, PAGR1, HOXB5, REM1, DCLK1, GRIK1, RBM38, INSYN1, TGFB1, TIMP2, PCOLCE, CMYA5, TICAM2,
SOX15, FLRT2, COL19A1, ATP1B2, C5orf58, TRO, PGR, COL9A3, VAT1L, HDAC9, ZCCHC18, PKNOX2, PLXNB3, SCN4B, PRELID3A, RBP1, LOXL3, TNXB, CBLN3, ABCB4, GUK1, PLD3, FAM117A, GRIA1, NTNG1,
ROBO2, ADAM33, ANGPTL2, CCND2, COX4I2, CD69, IGDCC4, OGG1, HHIPL1, COL15A1, GPC6, MALRD1, P2RX2, TMEM255A, MMP23B, TRAF1, ADRA2A, CACNA1G, TMEM119, PLPP7, HSD17B14, CHODL, PROCR, LGI2, MMP16,
SFRP4, CLEC11A, OAF, NUDT17, ADRB3, RGS4, PLAC9, ADGRA2, IL17RD, IGSF1, SGCA, S100A4, MAGEL2, FBLN2, NXPH3, ASIC1, ISL2, ROR2, B4GALT2, C1QTNF4, CALB2, SLITRK5, AZIN2, IRF7, RASSF1,
SGCG, IFIT1, NELL1, MRC2, GLIS1, SUPT20HL1, CMA1, GNG8, IGFBP3, ANKS1B, EFEMP2, PRDM8, LAG3, FAM181B, MOXD1, CACNA1E, FNDC1, SCRG1, TMEM130, TSLP, MRGPRF, FBXL22, PPFIA4, FOLH1, KLHL33,
ADAMTSL3, OMG, TNFSF12, BST1, PRICKLE1, C1QTNF2, ST6GALNAC4, EMILIN1, LGALS1, CTSK, MNMIP1, SCN2B, TIMP1, LIF, BGN, EHD1, ZNF519, NRXN2, ISLR, SLC8A1, LUM, CRMP1, COL6A2, SORCS2, ZNF575,
GFRA2, CCDC80, ADISSP, ADAMTS12, P3H3, HIC1, NAT14, ZNF703, LSAMP, AOC3, LTBP3, LTBP2, DNM1, KCNH2, SRSF12, SCARF2, CYS1, EHBP1L1, SHISA3, SLC22A17, SULF1, LRRC4B, MFAP4, PDLIM4, KCNN3,
NXNL2, CCDC8, VSTM4, P2RX6, PMEPA1, GPR173, COL3A1, IL17D, NAALADL1, ACOX2, HOXA3, ANKRD13D, CFD, ST3GAL4, EFS, FOXS1, CD248, GLT8D2, HAAO, EDIL3, ST8SIA1, CFAP221, DRP2, ADAMTSL1, VAMP1,
GFRA1, RND2, DKK3, COL6A1, CTSG, OLFML1, HPSE2, CCN1, MAPK10, FAM114A1, VCAN, COLGALT2, HPD, ADGRB2, JUNB, FGL2, RRAD, LCNL1, SLCO1C1, ARHGAP15, KLRG1, P2RX7, HTR2B, EMP3, HTRA3,
RXRG, MMP2, SMO, CXCL12, TMEM74, PDGFRL, SERPINH1, CERCAM, FREM1, CAPN6, PCDHB7, PDE1A, PI16, SLC16A2, TSPAN11, SEMA6D, WNT11, KCNIP1, OLFML3, NLGN3, ARK2C, LTC4S, CMTM5, LIPG, SGCD,
SLC1A7, MEIS1, NOVA1, BEND6, LVRN, HTR2A, SFRP2, COL14A1, DRAP1, COL1A1, GPX7, PHKG1, ENO2, PYGM, CHRDL2, FAM178B, THBS4, PTCH2, GNAO1, KIF7, GRIK2, NHLRC4, CPZ, CCDC3, GPX8,
MARVELD1, PMP2, CNPY4, SLIT3, RASGEF1C, CAVIN3, PTGER1, HSPB1, ADAMTS7, PINLYP, PKIA, MFAP2, PAMR1, LOXL1, ITGBL1, CYP27A1, BEX3, NTRK1, LPAR4, IL17B, ZNF385A, OSR1, PPP1R3G, PCDHB9, PHACTR3,
SEMA5A, HSPB2, GAL3ST4, GLIPR2, XKR4, FAIM2, AEBP1, NTM, STMN3, DAB1, CTXN1, BST2, GRIA3, BCHE, CCDC74A, RGS9, DACT3, ARSI, RGS10, EMID1, LRRN4CL, SLC4A3, P3H1, LOXL2, HTRA1,
PEG10, GPR153, ADAMTSL5, PRRX1, NTNG2, THY1, MGP, REEP2, COL1A2, ABI3BP, EMILIN3, SLC75A1, MEOX2, GSTM5, WHRN, ARHGAP22, MATN2, GPNMB, VEGFD, SAMD11, CIB2, PNMA8B, MAP6, PRRT4, FBLN1,
MXRA8, RCN3, TCEAL7, PGGHG, SLC2A4RG, BMPER, DUSP1, LRP3, GALNT16, TMEM45A, IFI27L2, TMEM176B, GAS7, FXYD1, PRPH2, B3GNT9, TUBB2B, FLT3LG, PTGES, TNFSF9, TCEAL5, NAALAD2, IFFO1, PTGDS, TNFAIP6,
S100B, PNCK, COL5A1, PRAF2, PLA2G4C, LRP1, DDAH2, YPEL4, HCFC1R1, AGPAT1, ADAMTS10, ISG15, CCDC102B, HPGDS, CRISPLD1, MMP27, CYGB, KRT24, METTL24, GNB3, KIF5A, FXYD2, BRSK1, PTGES3L, GJC2,
ASB2, THAP8, VCAM1, TMEM221, SEMA7A, CD81, PLEKHF1, ANKRD35, ECM2, LSP1, EPDR1, HMGCLL1, CPEB1, OGN, KIAA1755, MMP11, DTX3, GPR162, HUS1B, COPZ2, ITGA11, PTGFR, SSC5D, SHANK1, STAB2,
ARHGEF4, PDLIM2, SPON2, COL16A1, ACE, NRSN2, TMEM176A, FADS2, PLPPR2, LOXL4, CDH11, EPHA7, SCML2, MSRB2, LAT, PRRG3, C3, PDLIM7, PRRT2, LTBP4, EGFLAM, FAM180A, FBLN7, PRPH, PTN,
ITM2C, ZNF428, KLHL30, ECM1, DCN, FAM171A2, PTGS2, SSPN, NME4, SHISAL1, FRMPD3, AJM1, MAN1C1, NTS, B4GALNT4, APCDD1L, LRRTM1, RAB3IL1, EID3, SLC24A3, MDGA1, COL4A6, ARL4D, FXYD6, SFRP1,
DPT, CLDN11, MMP17, RARRES2, ACHE, CMTM3, ADAM23, TNK2, IL34, CREB3, VMO1, RAB34, WFS1, OXER1, RNF150, IGF1, IFI6, FKBP10, SOD3, PITX1, LY6E, HAP1, WFDC1, PPM1M, EPB41L2,
CADM3, C12orf57
